Organism: Mus musculus
Source: Alliance of Genome Resources curated wild-type expression
Aspect: anatomical structure

Genes expressed here (4):
- Bmp6 (bone morphogenetic protein 6): (TS19, RNA in situ) PMID:9187146
- Bmp4 (bone morphogenetic protein 4): (TS19, RNA in situ) PMID:9187146
- Bmp5 (bone morphogenetic protein 5): (TS19, RNA in situ) PMID:9187146
- Bmp7 (bone morphogenetic protein 7): (TS19, RNA in situ) PMID:9187146

Structure: myelencephalon roof plate
Identifier: EMAPA:17261
Parent terms: is a hindbrain roof plate; part of myelencephalon
